Disease: neurodevelopmental disorder with dysmorphic facies and distal limb anomalies
Species: Drosophila melanogaster
Database: Alliance of Genome Resources disease annotations
Description: An autosomal dominant intellectual developmental disorder characterized by developmental delay, intellectual disability, speech delay, postnatal microcephaly, and dysmorphic features that has material basis in heterozygous mutation in the BPTF gene on chromosome 17q24.2.
Identifier: DOID:0070514
Synonyms: NEDDFL
Parent terms: is a autosomal dominant intellectual developmental disorder
Evidence codes: IEA electronic annotation

Associated genes (1):
- E(bx) (Enhancer of bithorax): implicated via orthology, IEA based on BPTF (Hsa), Bptf (Mmu)
